# long-term memory

Organism: Danio rerio
Source: Gene Ontology annotations
Aspect: biological process
Evidence codes: IBA biological aspect of ancestor; ISS sequence or structural similarity

The memory process that deals with the storage, retrieval and modification of information a long time (typically weeks, months or years) after receiving that information. This type of memory is typically dependent on gene transcription regulated by second messenger activation.

Genes annotated directly (4):
- cpeb3 (cytoplasmic polyadenylation element binding protein 3): involved in, IBA
- kat2a (lysine acetyltransferase 2A): involved in, ISS
- npas4a (neuronal PAS domain protein 4a): involved in, ISS
- rgs14a (regulator of G protein signaling 14a): involved in, IBA

Identifier: GO:0007616
Parent terms: is a memory
